Phenotype: increased RNA level in stationary phase
Species: Schizosaccharomyces pombe
Database: PomBase single-locus phenotype annotations
Description: A cell phenotype in which the amount of RNA measured in a cell is higher than normal when the population in which the cell is found is in stationary phase. Total RNA or a specific RNA may be affected.
Identifier: FYPO:0003991
Synonyms: increased transcript level in stationary phase
Parent terms: is a increased RNA level

Genes whose perturbation gives this phenotype (6):
- atf1 (Atf-CREB family transcription factor Atf1): atf1delta (deletion, transcript expression level) PMID:12359231
- hsf1 (DNA-binding transcription factor Hsf1): hsf1+ (wild_type, Overexpression, transcript expression level) PMID:21072667
- ppr10 (protein Ppr10): ppr10delta (deletion, cell growth assay) PMID:36174923
- ppr2 (PPR repeat-containing protein Ppr2): ppr2delta (deletion, Western blot assay) PMID:38499131
- sty1 (mitogen-activated protein kinase Sty1): sty1delta (deletion, transcript expression level) PMID:12359231
- wis1 (mitogen-activated protein kinase kinase Wis1): wis1delta (deletion, transcript expression level) PMID:12359231
